Organism: Homo sapiens
Source: miEAA, GO Annotations indirect mature

microRNAs (3):
hsa-miR-92a-3p hsa-miR-618 hsa-miR-93-3p

microRNA set: fucokinase activity (GO:0050201)
